microRNA set: GO0005912 adherens junction
Species: Rattus norvegicus
Database: miEAA, miRWalk GO mature

microRNAs (2):
rno-miR-124-3p rno-miR-29b-3p
